microRNA set: HIST1H2BJ
Species: Homo sapiens
Database: miEAA, NPInter mature

microRNAs (8):
hsa-miR-1276, hsa-miR-138-1-3p, hsa-miR-186-3p, hsa-miR-296-3p, hsa-miR-31-5p, hsa-miR-320b, hsa-miR-615-3p, hsa-miR-652-3p
